regulation of cell adhesion involved in heart morphogenesis
Bos taurus, Gene Ontology annotations

Any process that modulates the extent of cell adhesion contributing to the shaping of the heart.

Identifier: GO:0061344
Parent terms: is a regulation of cell adhesion
Regulates: regulates cell adhesion involved in heart morphogenesis
Aspect: biological process
Evidence codes: IEA electronic annotation

Genes annotated directly (2):
- NOTCH1 (notch receptor 1): involved in, IEA
- RAC1 (Rac family small GTPase 1): involved in, IEA
